Organism: Arabidopsis thaliana
Source: miEAA, GO Annotations indirect mature

microRNAs (1):
- ath-miR163

microRNA set: response to herbivore (GO:0080027)
